Organism: Homo sapiens
Source: Harmonizome dataset CCLE Cell Line Gene CNV Profiles
Set type: cell line
Association: gene-cell line associations by copy number variation of gene across cell lines
Measurement: copy number variation by microarray

High copy number (509):
SHROOM4, TOX3, HS3ST3B1, TEX26, SF3A3, LITATS1, RSPO1, ZC3H12A, GNL2, DNALI1, MEAF6, MIR5581, LINC00919, LINC02911, FHL3, UTP11, POU3F1, MIR3659, MANEAL, SNIP1, CDCA8, EPHA10, INPP5B, AIRIM, C1orf122,
MTF1, YRDC, LINC01343, CAVIN1, STAT3, MIR30E, MIR30C1, SLC35G3, NLE1, RAD51D, FNDC8, PVALEF, KCNQ4, CTPS1, SLFNL1, SLFNL1-AS1, NFYC-AS1, TMEM132E, CCL2, CCL7, CCL11, RAD51L3-RFFL, RFFL, AA06, SLFN5,
UNC45B, CCL8, CCL13, SLFN12, SLFN13, CITED4, CCT6B, ZNF830, TMEM132E-DT, NFYC, CCL1, RIMS3, SLFN11, MEIS1, LIG3, TEFM, SLFN12L, SNORD7, SLFN14, PEX12, MIR4733, DPRXP4, ADAP2, RNF135, PLEKHH3,
CCR10, TUBG2, CNTD1, WNK4, VPS25, COA3, RAMP2-AS1, RAMP2, TUBG1, MIR365B, MIR4725, MIR193A, PANK2, SH3GL1P2, HSD17B1, ZNF684, MLX, COASY, PSMC3IP, SUZ12, CNTNAP1, UTP6, MYCBP, RRAGC, ATAD5,
NBR2, MIR4724, BECN1, RUNDC1, VAT1, RND2, RPL27, LINC00671, IFI35, PTGES3L, AOC3, AOC2, G6PC1, AOC4P, AARSD1, PTGES3L-AARSD1, PSME3, NAGLU, OMG, EVI2B, RAB11FIP4, TBC1D29P, LRRC37BP1, ZFP69B, SMAP2,
EXO5, ZFP69, RETREG3, MIR5010, CRLF3, ARGFXP2, SUZ12P1, GAS2L2, MMP28, PGBDF, RASL10B, RHOT1, PSMD11, AP2B1, CCL23, SH3GL1P1, EZH1, TBC1D3H, AKIRIN1, MACF1, NDUFS5, UBTF, SLC4A1, COPRS, CORO6,
GJA9-MYCBP, GJA9, ATXN7L3, TMUB2, HROB, ASB16-AS1, ASB16, EVI2A, CDK5R1, ATP6V0A1, LYZL6, RDM1, CCL5, CCL16, TAF15, TMCO2, ZMPSTE24, COL9A2, MIR632, CCL15, CCL14, ZNF207, CCL15-CCL14, TMEM98, RHBDL2,
CCL18, DHRS11, MRM1, SLC25A39, PIGW, TP53I13, ABHD15, GIT1, ANKRD13B, ITGA2B, G6PC3, GRN, FAM171A2, NAGS, TMEM101, LSM12, CD300LG, FAM215A, CCL4, CCL3, LRRC37B, GHDC, HCRT, KCNH4, HEATR9,
PPT1, C17orf75, RHBDL3, GPATCH8, ZNHIT3, NT5C1A, HEYL, RUNDC3A, MYO19, MIR3184, MIR423, NSRP1, PPY, PYY, HDAC5, MIR2117, GOSR1, CPD, SPACA3, HPCAL4, KAT2A, HSPB9, RAB5C, DHX58, NKIRAS2,
SYT1, RLF, CNP, DNAJC7, GJC1, HIGD1B, HEXIM1, HEXIM2, FZD2, PABPC4, SNORA55, PPIEL, EFCAB5, TMIGD1, LHX1, ARL4D, NF1, MPP2, CCDC200, TMEM106A, PPIE, OXCT2, BMP8B, MARK2, RCOR2,
ZNF385C, DBF4B, ARHGAP27, DNAAF19, GFAP, C1QL1, CAP1, KIF18B, MFSD2A, SSH2, EFTUD2, ADAM11, STAT5B, ACBD4, FMNL1, BMP8A, SATL1, MPP3, MEOX1, GGNBP2, LMTK1, DCAKD, SLC6A4, BLMH, ETV4,
LINC02210, STAT5A, KRT20, DHX8, KRTAP4-2, KRTAP4-1, KRTAP4-6, KRTAP4-4, KRTAP4-5, KRTAP4-3, KRTAP9-1, KRTAP4-12, DUSP3, SOST, ARF2P, SPPL2C, LOC644172, KRTAP4-11, NBR1, KRT14, KRT9, TRIT1, CFAP97D1, CCDC43, MIR4523,
VIRMA, KRT13, LINC00974, MACROD1, LRRC37A4P, ODAD4, NAA40, MAP3K14, MAP3K14-AS1, SPATA32, NMT1, CRYBA1, MEIOC, MAPT-IT1, KRTAP16-1, KRTAP17-1, MAPT-AS1, KRTAP9-9, KRT23, KLHL11, KLHL10, KRTAP9-4, KRTAP4-9, KRT12, KRT19,
KRT15, EIF1, MYCL, KRT39, KRTAP3-1, KRTAP3-3, KRT40, KRTAP3-2, KRTAP2-3, KRTAP1-3, KRTAP1-5, KRTAP1-1, KRTAP2-2, KRTAP2-1, KRT38, KRT32, LOC100505782, KRT35, KRT36, KRT31, KRT37, ACLY, C17orf78, NUFIP2, KRT33A,
TAOK1, NT5C3B, KRT42P, KRT17, KRT16, KRT10-AS1, KRT28, KRT10, LGALS9, STH, MIR2909, AATF, GAST, HAP1, KRTAP2-4, COX8A, KSR1, PPY2P, P3H4, FKBP10, KRT25, KRT26, KRT27, DUSP14, JUP,
CRHR1, LYRM9, NOS2, TADA2A, ACACA, MIR4522, WSB1, PLEKHM1, MYO18A, KRT18P55, KRT33B, SYNRG, ASIC2, GJD3, KRT24, PIPOX, DDX52, PYY2, NLK, TBC1D3P5, LINC00910, SNORD42B, TLCD1, RPL23A, SNORD42A,
SNORD4B, RAB34, SNORD4A, SEBOX, VMA12, MIR4723, VTN, CDKN2A-AS1, OTUB1, KRT222, FMR1-AS1, FMR1, FMR1NB, TMEM97, IFT20, SEZ6, KRTAP4-8, MIR144, MIR451A, MIR4732, MIR451B, TRAF4, PROCA1, NEK8, SUPT6H,
SDF2, SARM1, POLDIP2, TNFAIP1, DMRTA1, SOCS7, LASP1NB, CDKN2B, CDC6, RARA, SLC13A2, ERAL1, PHF12, DHRS13, FLOT2, LINC01239, LRRC37A11P, FAM222B, LOC440434, TNS4, TOP2A, GPR179, MRPL45, SLC46A1, RSKR,
SPAG5, SPAG5-AS1, ALDOC, BLTP2, PLCD3, CDKN2A, MIR4726, MIR4727, SPMAP1, SNORA21, RPL23, LASP1, EPOP, FBXO47, MTAP, MIR4734, MYO1D, LOC100131347, MIR5089, RPRML, WNT9B, GOSR2, WNT3, HNF1B, CCR7,
IGFBP4, MAPT, FOXN1, PIGS, UNC119, WIPF2, MSL1, RAPGEFL1, NR1D1, SMARCE1, PCGF2, CWC25, CISD3, PIP4K2B, PSMB3, MLLT6, MIR548I4, DGKE, MTVR2, MIR3614, TRIM25, CDKN2B-AS1, KRT34, CASC3, ARHGAP23,
MYL4, SRCIN1, COIL, C17orf67, MRPL45P2, ARL5C, NOG, ANKFN1, KRTAP9-2

Low copy number (56):
TRIM44, STRC, SORCS1, ATRX, GALNT14, CREG2, SLC5A9, CATSPER2, SUSD3, ICE2, PGBP, PJA2, PAK1, DDX3Y, SPATA6, BEND5, BICD1, MYO16, PALLD, MARCHF8, HNF4A, TRIM42, MCTS2, HM13, LINC00028,
MYC, DEFB124, REM1, DEFB123, DEFB119, AMY2A, PISRT1, BPESC1, DEFB121, DEFB122, RBP2, MRPS22, RBP1, COPB2, DEFB118, PRR23C, NPAS3, MIR548O2, ULK4, NMNAT3, LOC100289361, DEFB116, CHST2, DEFB115, SLC9A9-AS1,
DIPK2A, HPS3, HLTF-AS1, GYG1, HLTF, CP

Gene list: NCIH1184
disease: carcinoma; small cell lung cancer (lung primary) (Cell Line Ontology, CLO_0007983)
